respiratory allergy
Rattus norvegicus, Alliance of Genome Resources disease annotations

An allergic disease that is located in the respiratory tract.

Identifier: DOID:0060496
Synonyms: airway allergy; airway hyper responsiveness; respiratory hypersensitivities; respiratory hypersensitivity
Parent terms: is a respiratory system disease; is a Immediate Hypersensitivity
Child terms with annotated genes: berylliosis (4); allergic bronchopulmonary aspergillosis (10); asthma (391); allergic rhinitis (113); extrinsic allergic alveolitis (18); allergic asthma (50)
Further genes annotated only to more specific terms: 406
Evidence codes: IDA direct assay; IEA electronic annotation

Associated genes (13):
- Cysltr1 (cysteinyl leukotriene receptor 1): implicated via orthology, IEA based on CYSLTR1 (Hsa)
- Dennd1b (DENN domain containing 1B): implicated via orthology, IEA based on DENND1B (Hsa)
- F2rl1 (F2R like trypsin receptor 1): implicated via orthology, IEA based on F2RL1 (Hsa)
- Il13 (interleukin 13): implicated via orthology, IEA based on IL13 (Hsa)
- Il17a (interleukin 17A): marker via orthology, IEA based on IL17A (Hsa)
- Irak4 (interleukin-1 receptor-associated kinase 4): implicated via orthology, IEA based on IRAK4 (Hsa)
- Mbl2 (mannose binding lectin 2): implicated via orthology, IEA based on MBL2 (Hsa)
- Nos2 (nitric oxide synthase 2): implicated, IDA PMID:21983654
- Nos3 (nitric oxide synthase 3): implicated via orthology, IEA based on NOS3 (Hsa)
- Npsr1 (neuropeptide S receptor 1): implicated via orthology, IEA based on NPSR1 (Hsa)
- RT1-B (RT1 class II, locus B): implicated via orthology, IEA based on HLA-DQB1 (Hsa)
- RT1-Bb (RT1 class II, locus Bb): implicated via orthology, IEA based on HLA-DQB1 (Hsa)
- Tlr4 (toll-like receptor 4): implicated via orthology, IEA based on TLR4 (Hsa)
